# UCCCUUA

Organism: Gallus gallus
Source: miEAA, miRBase Seed family mature

microRNAs (1):
gga-miR-1729-5p
